Organism: Xenopus laevis
Source: Alliance of Genome Resources disease annotations
Evidence codes: IEA electronic annotation

Associated genes (10):
- gstm1.S (glutathione S-transferase mu 1 S homeolog): implicated via orthology, IEA based on GSTM1 (Hsa)
- cyp1a1.L (cytochrome P450 family 1 subfamily A member 1 L homeolog): implicated via orthology, IEA based on CYP1A1 (Hsa)
- ccng1.L (cyclin G1 L homeolog): marker via orthology, IEA based on CCNG1 (Hsa)
- kdm4c.L (lysine (K)-specific demethylase 4C L homeolog): implicated via orthology, IEA based on KDM4C (Hsa)
- ccng1.S (cyclin G1 S homeolog): marker via orthology, IEA based on CCNG1 (Hsa)
- cyp1a1.S (cytochrome P450 family 1 subfamily A member 1 S homeolog): implicated via orthology, IEA based on CYP1A1 (Hsa)
- ccng2.S (cyclin G2 S homeolog): marker via orthology, IEA based on CCNG2 (Hsa)
- kdm4c.S (lysine (K)-specific demethylase 4C S homeolog): implicated via orthology, IEA based on KDM4C (Hsa)
- ccng2.L (cyclin G2 L homeolog): marker via orthology, IEA based on CCNG2 (Hsa)
- gstt1.L (glutathione S-transferase theta 1 L homeolog): implicated via orthology, IEA based on GSTT1 (Hsa)

Further genes annotated to more specific terms (93):
fosl1.S slc3a2.S junb.L hgf.S fancg.S serpine1.S fos.S map2k4.L jund.2.S bcl2.L map2k4.S fosb.S ddr2l.S adipoq.L erbb4.L slc3a2.L jun.L slc1a5.L fgfr4.L cttn.S sox2.S fanci.L jun.S fgfr4.S ccnd1.S
fubp1.S erbb2.S fancf.L jund.S nuf2.L fos.L mmp9.2.S slc1a5.S jund.L cdkn1a.S fancc.L serpine1.L brinp3.L ada.2.S cav2.L fosl2.S birc2.L hgf.L acod1.S ogg1.L erbb3.L xpc.L slc7a11.L fancm.L wrap53.L
cdc73.S slc7a5.S cdkn1a.L erbb4.S stat3.L jund.2.L met.S mtus1.S fosl1.L fosb.L tnfrsf10b.S cdc73.L fancl.L ddr2.S erbb2.L slc7a5.L erbb3.S ing1.L bcl2.S cyp2d6.S junb.S mmp9.S cttn.L adipoq.S ddr2.L
fubp1.L nuf2.S slc7a11.S tnfrsf10b.L fosl2.L ing1.S cav2.S acod1.L mmp9.2.L ada.L ptpn13.L sox2.L ccnd1.L ada.S birc2.S mtus1.L brinp3.S met.L

Disease: head and neck cancer
An organ system cancer that arises in the head or neck region. This region includes the nasal cavity, sinuses, lips, mouth, salivary glands, throat, or larynx.
Identifier: DOID:11934
Synonyms: cancer of head and neck; head/neck neoplasm; head and neck malignant neoplasia; head and neck neoplasm; head and neck tumours; tumor of head and neck
Parent terms: is a organ system cancer; is a Head and Neck Neoplasms
Child terms with annotated genes: head and neck carcinoma (93)
